# Ectromelia virus ERPV intracellular TLR and IL-1 signaling inhibitor

Organism: Homo sapiens
Source: Enrichr library Virus-Host PPI P-HIPSTer 2020
Set type: human proteins that interact, or are predicted to interact, with a virus or viral protein
Resource: http://phipster.org/

Genes (15):
- YWHAQ (tyrosine 3-monooxygenase/tryptophan 5-monooxygenase activation protein theta)
- STAT1 (signal transducer and activator of transcription 1)
- YWHAB (tyrosine 3-monooxygenase/tryptophan 5-monooxygenase activation protein beta)
- YWHAG (tyrosine 3-monooxygenase/tryptophan 5-monooxygenase activation protein gamma)
- STAT3 (signal transducer and activator of transcription 3)
- HSPA4 (heat shock protein family A (Hsp70) member 4)
- SFN (stratifin)
- EP300 (EP300 lysine acetyltransferase)
- YWHAE (tyrosine 3-monooxygenase/tryptophan 5-monooxygenase activation protein epsilon)
- GRB2 (growth factor receptor bound protein 2)
- HSPA5 (heat shock protein family A (Hsp70) member 5)
- SRC (SRC proto-oncogene, non-receptor tyrosine kinase)
- YWHAZ (tyrosine 3-monooxygenase/tryptophan 5-monooxygenase activation protein zeta)
- YWHAH (tyrosine 3-monooxygenase/tryptophan 5-monooxygenase activation protein eta)
- HSPA8 (heat shock protein family A (Hsp70) member 8)
